Disease: citrullinemia
Species: Saccharomyces cerevisiae S288C
Database: Alliance of Genome Resources disease annotations
Description: An inherited urea cycle disorder that involves the accumulation of ammonia and other toxic substances in the blood.
Identifier: DOID:9273
Synonyms: argininosuccinic acid synthase deficiency disease; argininosuccinic acid synthetase deficiency; Argininosuccinic Acid Synthetase Deficiency, Complete; Argininosuccinic Acid Synthetase Deficiency Disease; argininosuccinic acid synthetase deficiency disease, partial; argininosuccinic acid synthetase deficiency, partial
Parent terms: is a urea cycle disorder
Child terms with annotated genes: classic citrullinemia (1); Citrullinemia Type 2 (1)
Evidence codes: IEA electronic annotation; ISS sequence or structural similarity

Associated genes (4):
- AGC1 (citrin): implicated, ISS based on SLC25A13 (Hsa) PMID:23053473; ISS based on SLC25A12 (Hsa) PMID:14622413 | implicated via orthology, IEA based on Slc25a13 (Mmu)
- ARG1 (argininosuccinate synthase): implicated via orthology, IEA based on Ass1 (Mmu); IEA based on ASS1 (Hsa)
- CAR1 (arginase): marker via orthology, IEA based on ARG1 (Hsa)
- ORT1 (Ort1p): implicated via orthology, IEA based on SLC25A15 (Hsa)
